PMC7310061-12917 2020 2395 MOESM2 ESM.xlsx-dge up-GENENAME
Homo sapiens, Enrichr library Rummagene signatures

Study: PMC7310061
Set type: gene sets mined from supplementary tables of open-access papers
Resource: https://rummagene.com/

Labelled up (607):
ABHD17B, ABLIM3, ACOT7, ACTG1, ACVRL1, ADAM12, ADAM15, ADAMTS12, ADAMTS14, ADAMTS4, ADAMTS5, ADAMTS6, ADAMTS7, ADAMTS9, ADARB1, ADCY3, ADGRL2, ADM, AFAP1L1, AFDN, AGPAT2, AHNAK, AIPL1, ALCAM, ALDH1L2,
ANGPT2, ANGPTL4, ANO1, ANXA2, ANXA2P2, ANXA5, APBB2, APLP1, APOD, APOE, AREG, ARHGAP18, ARHGAP21, ARHGAP31, ARHGEF10, ARHGEF15, ARHGEF28, ARHGEF40, ARMC5, ATP1A4, ATP2B4, ATP8B1, B3GNT9, BAALC, BAIAP2,
BCAP31, BCL9L, BDNF, BGN, BMAL2, BMP2, BNC2, BNIP3, CA12, CA14, CACNB3, CAMTA1, CAPN2, CAPN9, CARD10, CAV1, CAV2, CBR3, CBY1, CCDC180, CCDC33, CCDC73, CCDC80, CCDC85C, CCL2,
CCL7, CCN6, CD109, CD248, CD276, CD34, CD9, CD93, CDC20B, CDC42BPB, CDH13, CDH2, CDH20, CDH5, CDKN1A, CDSN, CELSR3, CEMIP, CENPV, CEP89, CERS4, CFAP263, CFAP52, CGREF1, CHI3L1,
CIART, CIDEA, CLDN34, CLU, CMTM3, COL15A1, COL16A1, COL1A1, COL1A2, COL24A1, COL27A1, COL3A1, COL4A1, COL4A2, COL5A1, COL5A2, COL5A3, COL6A1, COL6A3, CORO1C, CORO2B, COXFA4L2, CPNE2, CPXM1, CREB3L1,
CREB5, CRTC3, CTHRC1, CTIF, CTNNA1, CTTN, CTTNBP2NL, CUBN, CUEDC1, CX3CL1, CYB5D1, CYGB, CYP26B1, CYTH3, DAB2, DCHS1, DDAH1, DDAH2, DDC, DDIT4, DDR2, DENND6B, DGKH, DIO3, DIP2C,
DIPK2B, DKK3, DLC1, DLGAP1, DLGAP4, DLL4, DMC1, DNM1, DOK4, DPYSL3, DRAXIN, DRC10, DRC9, DSC2, DSC3, DSEL, DYNC2LI1, DYSF, EBF2, EBF4, ECE1, ECSCR, EDNRB, EEIG2, EEPD1,
EFHC1, EFNB2, EFS, EGFL7, EGFLAM, EGLN3, EHD2, EHD4, EHF, ELK3, ELOVL7, EMCN, EMP1, ENAH, ENG, ENO1, EOGT, EPHA6, EPHB1, EPHB4, ERG, ESAM, ETV4, EXT1, FAM114A1,
FAM124B, FAM131C, FAM20A, FAM20C, FANK1, FBLN1, FBLN2, FBXL7, FGF23, FILIP1, FJX1, FKBP10, FLRT2, FLT1, FN1, FNBP1L, FNDC1, FOSL1, FOXC2, FOXL1, FOXP4, FRMD6, FSCN1, FSD1, FSIP1,
FZD2, GALM, GALNT16, GALNT18, GCOM1, GDF6, GDPD1, GGN, GLDN, GLIS2, GNG11, GPC1, GPI, GPNMB, GPR161, GPRC5B, GREM1, GREM2, GRHL2, GRIN2D, GSC, GSG1, GTF2IRD1, GXYLT2, HACD1,
HAO1, HAS2, HIC1, HIP1, HLX, HNF1B, HOMER3, HOOK2, HOXA3, HOXA4, HOXA5, HOXA9, HOXB9, HOXD10, HOXD3, HOXD4, HSD17B14, HSPA12A, HSPA12B, HSPA1B, HSPH1, HTRA1, HTRA3, ID4, IER5L,
IGDCC4, IGFBP2, IGFBP3, IGFBP6, IGSF23, IGSF8, IGSF9B, IL3RA, INHBA, INPP4B, IQSEC3, IQUB, IRAK2, IRX3, ITGA11, ITGA2, ITGA5, ITGA6, ITGA7, ITGAV, ITPKC, JAG1, JAM3, JCAD, JUP,
KCNH5, KCNN3, KCTD14, KDELR3, KDR, KIF26B, KIF3C, KITLG, LAG3, LAMA4, LAMC2, LDB2, LDLRAD2, LGR6, LHFPL2, LHX1, LHX6, LIF, LMCD1, LMO1, LPL, LRP12, LRRC17, LRRC32, LRRC36,
LRRC74B, LTBP4, LUM, LURAP1, LURAP1L, LUZP1, LYPD3, LZTR1, LZTS1, LZTS2, MAGED2, MAGIX, MAMLD1, MAP1B, MAP7D1, MAST4, MCAM, MCC, MCIDAS, MDFI, MEGF6, MEOX2, MEST, MEX3D, MFSD2A,
MGAT3, MINAR2, MINDY4, MLXIPL, MMP14, MMP16, MMP19, MMP28, MOGAT2, MORN3, MORN5, MPIG6B, MPP3, MSX1, MYCT1, MYL6B, MYO10, MYZAP, N4BP3, NAV1, NAV2, NDRG4, NECTIN2, NFIL3, NHERF2,
NHSL1, NIBAN2, NIPA1, NMNAT2, NOL3, NOTCH1, NOX4, NTAN1, NUAK1, NUDT14, NXPH3, OLFML2B, OSBPL5, OTOA, OXTR, P2RY2, P3H4, P4HA2, PAK3, PALD1, PAPPA, PARD6G, PARP3, PAX8, PAX9,
PCDH12, PDE10A, PDE1A, PDE1C, PDE3A, PDGFRB, PDLIM1, PDPN, PDXK, PDZD7, PECAM1, PEX11G, PFKP, PGF, PGR, PHC2, PHLDA1, PHLDB1, PIAS3, PIEZO2, PIMREG, PISD, PITX2, PKD1, PLAU,
PLAUR, PLCD1, PLEC, PLEKHA4, PLEKHG2, PLEKHG4, PLEKHG5, PLIN3, PLK2, PLOD1, PLOD3, PLXNA2, PLXND1, PMEPA1, POGK, POLR1G, POLR2M, POSTN, POU1F1, POU2F3, PPFIA3, PPM1F, PRCD, PRKD1, PRND,
PROCR, PRRX1, PRSS23, PRSS53, PTCH2, PTGIS, PTHLH, PTPN14, PTPRB, PVR, RAB13, RAB34, RAB3B, RAB7B, RABAC1, RASGRF1, RASSF10, RCN1, RETREG1, RFLNB, RGS1, RGS16, RGS20, RGS5, RIN2,
RNF152, ROBO1, ROBO3, ROBO4, RPGRIP1, RRAS, S1PR3, SACK1F, SCG3, SCN2B, SELE, SEMA3A, SEMA3C, SEMA3F, SEMA5B, SEMA6B, SEMA6D, SERINC2, SERPINB6, SERPINE1, SERPINH1, SH3BP4, SH3PXD2B, SHANK1, SHISAL1,
SHMT2, SHOX2, SHROOM2, SIPA1L2, SIX1, SLC16A3, SLC16A5, SLC16A8, SLC24A4, SLC25A30, SLC26A5, SLC26A6, SLC2A1, SLC39A12, SLC41A1, SMPDL3A, SNAI1, SNCB, SNCG, SNX21, SOBP, SOX12, SOX13, SOX18, SOX4,
SPACA6, SPARC, SPATA6L, SPP1, SPP2, SPRY1, SPRY4, SPSB1, SPTBN4, ST6GAL2, ST6GALNAC6, STAC, STAP2, STARD9, STC1, STK36, STRA8, STRIP2, STX4, SYDE1, SYN1, SYNPO, SYT7, TACC2, TAFA5,
TAGLN3, TAMALIN, TAS1R2, TBC1D8B, TBXA2R, TEAD1, TEAD2, TEAD4, TFPI, TFPI2, TGFB1I1, TGFB3, THOP1, TIAM2, TICAM1, TIMP1, TJP1, TJP3, TLL1, TMC7, TMEM184B, TMEM45A, TMEM59L, TMIE, TMPRSS5,
TNFSF18, TNNI1, TNS4, TOX2, TRIM47, TRIM9, TRPM4, TSPAN15, TSPAN18, TUBB6, TULP2, UBTD1, UGDH, UGGT2, UNC5B, VASH2, VASN, VAT1L, VEGFC, VGLL4, VSIG2, WASF1, WDR54, WSCD1, WWTR1,
YIF1B, ZFHX3, ZMAT4, ZNF697, ZNF703, ZSCAN2, ZSWIM4
